Organism: Mus musculus
Source: miEAA, miRWalk GO mature

microRNAs (11):
mmu-miR-127-3p, mmu-miR-26a-5p, mmu-miR-24-3p, mmu-miR-23b-3p, mmu-miR-146a-5p, mmu-miR-140-5p, mmu-miR-27b-3p, mmu-miR-136-5p, mmu-miR-181a-5p, mmu-miR-324-3p, mmu-miR-7b-5p

microRNA set: GO0050776 regulation of immune response
